ANG1005
Homo sapiens, Harmonizome dataset DGIdb Drug Targets 2026

Link: https://dgidb.org/results?searchType=drug&searchTerms=ANG1005
Set type: drug
Association: protein-drug associations by data aggregation and curation
Measurement: association by data aggregation

Genes (17):
- LRP1 (LDL receptor related protein 1)
- BCL2 (BCL2 apoptosis regulator)
- TUBB1 (tubulin beta 1 class VI)
- TUBB2B (tubulin beta 2B class IIb)
- TUBA3E (tubulin alpha 3e)
- TUBA3C (tubulin alpha 3c)
- TUBB4A (tubulin beta 4A class IVa)
- TUBB3 (tubulin beta 3 class III)
- TUBB6 (tubulin beta 6 class V)
- TUBB8 (tubulin beta 8 class VIII)
- TUBA1B (tubulin alpha 1b)
- TUBA1C (tubulin alpha 1c)
- TUBA4A (tubulin alpha 4a)
- TUBB4B (tubulin beta 4B class IVb)
- TUBA1A (tubulin alpha 1a)
- TUBB2A (tubulin beta 2A class IIa)
- TUBB (tubulin beta class I)
